Gene set: 4,4'-bisphenol F
Species: Homo sapiens
Database: Harmonizome dataset CTD Gene-Chemical Interactions
Link: http://ctdbase.org/detail.go?type=chem&acc=C008745
Set type: chemical
Association: gene-chemical associations by manual literature curation
Measurement: association by literature curation

Genes (11):
AHR, AR, CYP1A2, CYP2C19, CYP2C8, CYP2C9, CYP2E1, CYP3A4, ESR1, NR1I3, PGR
